DNA topoisomerase type II (double strand cut, ATP-hydrolyzing) activity
Schizosaccharomyces pombe, Gene Ontology annotations

Catalysis of a DNA topological transformation by transiently cleaving a pair of complementary DNA strands to form a gate through which a second double-stranded DNA segment is passed, after which the severed strands in the first DNA segment are rejoined, driven by ATP hydrolysis. The enzyme changes the linking number in multiples of 2.

Identifier: GO:0003918
Synonyms: DNA topoisomerase type II activity
Parent terms: is a DNA topoisomerase activity; is a ATP-dependent activity, acting on DNA
Aspect: molecular function
Evidence codes: EXP inferred from experiment; IBA biological aspect of ancestor; IDA direct assay; IEA electronic annotation; IGI genetic interaction; IMP mutant phenotype

Genes annotated directly (2):
- rec12 (DNA topoisomerase type II (DSB-forming) Rec12/Spo11): enables, EXP PMID:12437782; IEA
- top2 (DNA topoisomerase II): enables, IDA PMID:1332977; IMP PMID:28552615; IGI with SGD:S000005032 PMID:3023070; IDA PMID:3040264; 3 more
